# autosomal recessive distal hereditary motor neuronopathy 8

Organism: Xenopus laevis
Source: Alliance of Genome Resources disease annotations
Evidence codes: IEA electronic annotation

An autosomal recessive distal hereditary motor neuronopathy characterized by onset of distal muscle weakness mainly affecting the lower limbs and resulting in difficulty walking and that has material basis in homozygous or compound heterozygous mutation in the SORD gene on chromosome 15q21.

Associated genes (2):
- sord.S (sorbitol dehydrogenase S homeolog): implicated via orthology, IEA based on SORD (Hsa)
- sord.L (sorbitol dehydrogenase L homeolog): implicated via orthology, IEA based on SORD (Hsa)

Identifier: DOID:0081427
Synonyms: distal hereditary motor neuropathy, autosomal recessive 8; HMNR8; sorbitol dehydrogenase deficiency; sorbitol dehydrogenase deficiency with peripheral neuropathy; SORDD
Parent terms: is a autosomal recessive distal hereditary motor neuronopathy; is a Inherited Peripheral Neuropathy
